Organism: Homo sapiens
Source: DisGeNET, all sources
Class: Disease or Syndrome

Score below 0.1, mostly text-mined (20):
HLA-A, HLA-DRB1, ACR, EGF, HLA-DRB5, ICAM1, IFI16, IFNG, IL6, IL10, CXCL10, MBL2, SELE, TRIM21, SSB, TNF, VCAM1, VEGFA, VIM, RBM45

Disease: Secondary Sjögren's syndrome
UMLS: C0151450
